Organism: Bos taurus
Source: Gene Ontology annotations
Aspect: molecular function
Evidence codes: IBA biological aspect of ancestor; IEA electronic annotation

Genes annotated directly (5):
- PIK3R1 (phosphoinositide-3-kinase regulatory subunit 1): enables, IBA
- PIK3R2 (phosphoinositide-3-kinase regulatory subunit 2): enables, IBA
- PIK3R3 (phosphoinositide-3-kinase regulatory subunit 3): enables, IBA; IEA
- PIK3R5 (phosphoinositide-3-kinase regulatory subunit 5): enables, IEA
- PIK3R6 (phosphoinositide-3-kinase regulatory subunit 6): enables, IEA

GO term: 1-phosphatidylinositol-3-kinase regulator activity
Modulates the activity of the enzyme 1-phosphatidylinositol-3-kinase activity.
Identifier: GO:0046935
Synonyms: 1-phosphatidylinositol 3-kinase regulator activity
Parent terms: is a kinase regulator activity
